Disease: Peters plus syndrome
Species: Homo sapiens
Database: Rat Genome Database disease ontology annotations
Description: A syndrome that is characterized by anterior chamber eye anomalies, short limbs with broad distal extremities, characteristic facial features, cleft lip/palate, and variable developmental delay/intellectual disability.
Identifier: DOID:0080201
Synonyms: Krause-Kivlin syndrome; Krause-Van Schooneveld-Kivlin syndrome; Peters anomaly-short limb dwarfism syndrome; Peters anomaly with short limb dwarfism
Parent terms: is a Peters anomaly; is a syndrome; is a Growth Disorders; is a Congenital Limb Deformities; is a cleft lip
Evidence codes: EXP inferred from experiment; IAGP association of genotype and phenotype; ISS sequence or structural similarity

Genes annotated directly (1):
- B3GLCT (beta 3-glucosyltransferase): EXP from CTD PMID:16909395; IAGP from ClinVar; IAGP from OMIM; 8 more
